SBF2 (Homo sapiens): relations recorded in MSigDB transcription factor motif sets

SBF2 has its expression controlled by CEBPA; CEBPB; EBF2; ETS2; ETV4; FOXF2; FOXL1; FOXQ1; MAZ; MEF2A; NRF1; PAX4; PTF1A; SP1; STAT5B; TCF3; TP53.